GO term: DNA replication, synthesis of primer
Species: Canis lupus familiaris
Database: Gene Ontology annotations
Description: The synthesis of a short nucleotide polymer using one strand of unwound DNA as a template. The product is usually a RNA molecule between 4-15 nucleotides long that provides a free 3'-OH that can be extended by DNA-directed DNA polymerases. In certain conditions, for example in response to DNA damage, some primases synthesize a DNA primer.
Identifier: GO:0006269
Parent terms: is a RNA biosynthetic process; part of DNA-templated DNA replication
Aspect: biological process
Evidence codes: IBA biological aspect of ancestor; IEA electronic annotation

Genes annotated directly (2):
- PRIM1 (DNA primase subunit 1): involved in, IEA; IBA
- PRIM2 (DNA primase subunit 2): involved in, IEA; IBA

Genes annotated directly: involved in, IEA (4):
- TWNK (twinkle mtDNA helicase)
- POLA1 (DNA polymerase alpha 1, catalytic subunit)
- PRIMPOL (primase and DNA directed polymerase)
- HELB (DNA helicase B)
